Amine Ligand-Binding Receptors R-HSA-375280
Homo sapiens, Enrichr library Reactome 2022

Set type: genes taking part in a curated pathway
Resource: https://reactome.org/download-data

Genes (40):
- ADRA1A (adrenoceptor alpha 1A)
- ADRA1B (adrenoceptor alpha 1B)
- ADRA1D (adrenoceptor alpha 1D)
- ADRA2A (adrenoceptor alpha 2A)
- ADRA2B (adrenoceptor alpha 2B)
- ADRA2C (adrenoceptor alpha 2C)
- ADRB1 (adrenoceptor beta 1)
- ADRB2 (adrenoceptor beta 2)
- ADRB3 (adrenoceptor beta 3)
- CHRM1 (cholinergic receptor muscarinic 1)
- CHRM2 (cholinergic receptor muscarinic 2)
- CHRM3 (cholinergic receptor muscarinic 3)
- CHRM4 (cholinergic receptor muscarinic 4)
- CHRM5 (cholinergic receptor muscarinic 5)
- DHX34 (DExH-box helicase 34)
- DRD1 (dopamine receptor D1)
- DRD2 (dopamine receptor D2)
- DRD3 (dopamine receptor D3)
- DRD4 (dopamine receptor D4)
- DRD5 (dopamine receptor D5)
- GPR143 (G protein-coupled receptor 143)
- HRH2 (histamine receptor H2)
- HRH3 (histamine receptor H3)
- HRH4 (histamine receptor H4)
- HTR1A (5-hydroxytryptamine receptor 1A)
- HTR1B (5-hydroxytryptamine receptor 1B)
- HTR1D (5-hydroxytryptamine receptor 1D)
- HTR1E (5-hydroxytryptamine receptor 1E)
- HTR1F (5-hydroxytryptamine receptor 1F)
- HTR2A (5-hydroxytryptamine receptor 2A)
- HTR2C (5-hydroxytryptamine receptor 2C)
- HTR4 (5-hydroxytryptamine receptor 4)
- HTR5A (5-hydroxytryptamine receptor 5A)
- HTR6 (5-hydroxytryptamine receptor 6)
- HTR7 (5-hydroxytryptamine receptor 7)
- TAAR1 (trace amine associated receptor 1)
- TAAR5 (trace amine associated receptor 5)
- TAAR6 (trace amine associated receptor 6)
- TAAR8 (trace amine associated receptor 8)
- TAAR9 (trace amine associated receptor 9)
